Relations of Homo sapiens NRG1 in curated interaction databases, through Pathway Commons

NRG1 interacts with ABCA3 (BioGRID) [PMID 26186194]; ABCB10 (BioGRID) [PMID 26186194]; ADAM19 (HPRD) [PMID 11116142]; ADGRL1 (IntAct/BioGRID) [PMID 26186194, 28514442, 33961781]; APP (IntAct) [PMID 32814053]; ASGR2 (IntAct/BioGRID) [PMID 32296183]; ATP7B (IntAct/BioGRID) [PMID 26186194, 28514442, 33961781]; B3GALNT2 (BioGRID) [PMID 26186194, 33961781]; B3GAT3 (BioGRID) [PMID 33961781]; B3GNT2 (IntAct/BioGRID) [PMID 26186194, 28514442, 33961781]; B3GNT3 (BioGRID) [PMID 33961781]; B4GALT7 (BioGRID) [PMID 33961781]; C1GALT1C1 (BioGRID) [PMID 26186194]; CALY (BioGRID) [PMID 25349163]; CD72 (IntAct/BioGRID) [PMID 32296183]; CDC5L (IntAct/BioGRID) [PMID 20467437]; CHERP (HPRD) [PMID 12234937]; CHST10 (BioGRID) [PMID 33961781]; CISD2 (IntAct/BioGRID) [PMID 26186194, 28514442, 33961781]; CNTNAP3 (IntAct/BioGRID) [PMID 26186194, 28514442]; DAD1 (BioGRID) [PMID 33961781]; DDX11L8 (BioGRID) [PMID 26186194]; DEGS1 (BioGRID) [PMID 26186194]; DHX15 (HPRD) [PMID 12234937]; DLG4 (BIND) [PMID 15494726].
NRG1 interacts with DNAAF5 (IntAct/BioGRID) [PMID 26186194, 28514442, 33961781]; DNAJC8 (HPRD) [PMID 12234937]; DSE (IntAct/BioGRID) [PMID 26186194, 28514442, 33961781]; EGF (IntAct/HPRD) [PMID 7730382, 28988771]; EGFR (IntAct/BioGRID) [PMID 7730382, 24658140, 25402006, 31980649]; ERBB2 (IntAct/BioGRID/HPRD) [PMID 7592681, 8702572]; ERBB3 (BIND/IntAct/DIP/BioGRID/HPRD) [PMID 7592681, 8702572, 9168115, 10913256, 10970856, 11389077 and 6 more]; ERBB4 (IntAct/DIP/BioGRID/HPRD) [PMID 8062828, 9168115, 10970856, 28988771]; EREG (IntAct) [PMID 28988771]; EXTL3 (BioGRID) [PMID 26186194]; FAM131B (BioGRID) [PMID 26186194, 28514442, 33961781]; FAM234B (BioGRID) [PMID 26186194]; GALNT11 (IntAct/BioGRID) [PMID 26186194, 28514442, 33961781]; GALNT12 (BioGRID) [PMID 33961781]; GALNT5 (BioGRID) [PMID 33961781]; GLMN (IntAct/BioGRID) [PMID 26186194, 28514442]; GLOD4 (BioGRID) [PMID 33961781]; H2BC9 (IntAct/BioGRID) [PMID 30021884]; HBS1L (HPRD) [PMID 12234937]; HLA-C (BioGRID) [PMID 33961781]; HLA-DPB1 (IntAct/BioGRID) [PMID 26186194, 28514442]; HLA-DRB1 (BioGRID) [PMID 33961781]; HMOX1 (BioGRID) [PMID 26186194]; HS6ST1 (IntAct/BioGRID) [PMID 26186194, 28514442, 33961781]; HSPD1 (HPRD) [PMID 12234937].
NRG1 interacts with IFITM3 (HPRD) [PMID 12234937]; IKZF4 (BIND/HPRD) [PMID 15494726]; INTS7 (IntAct/BioGRID) [PMID 26186194, 28514442, 33961781]; JAGN1 (IntAct/BioGRID) [PMID 32296183]; KIAA2013 (BioGRID) [PMID 26186194, 33961781]; LAPTM4B (IntAct/BioGRID) [PMID 32296183]; LARGE2 (IntAct/BioGRID) [PMID 26186194, 28514442, 33961781]; LEMD3 (IntAct/BioGRID) [PMID 26186194, 28514442]; LGR4 (IntAct/BioGRID) [PMID 28514442]; LIMK1 (BioGRID/HPRD) [PMID 9685409]; LSR (IntAct/BioGRID) [PMID 26186194, 28514442, 33961781]; MBOAT7 (IntAct/BioGRID) [PMID 26186194, 28514442]; MGAT1 (BioGRID) [PMID 26186194]; MGST3 (BioGRID) [PMID 33961781]; MS4A4A (IntAct/BioGRID) [PMID 32296183]; MTCH1 (BioGRID) [PMID 26186194]; MYO19 (BioGRID) [PMID 26186194]; NDUFA3 (BioGRID) [PMID 26186194]; NEK4 (BioGRID) [PMID 26186194, 33961781]; NETO2 (BioGRID) [PMID 26186194]; NRAS (BioGRID) [PMID 30639242]; OPA3 (BioGRID) [PMID 26186194, 33961781]; PGAP1 (IntAct/BioGRID) [PMID 26186194, 28514442, 33961781]; PHF5A (HPRD) [PMID 12234937]; PIGU (BioGRID) [PMID 26186194].
NRG1 interacts with PLP1 (IntAct/BioGRID) [PMID 32296183]; PLXNA3 (BioGRID) [PMID 33961781]; POMGNT2 (BioGRID) [PMID 26186194, 33961781]; POMT1 (IntAct/BioGRID) [PMID 26186194, 28514442, 33961781]; PRNP (BioGRID) [PMID 36543142]; RBM17 (HPRD) [PMID 12234937]; RDH11 (BioGRID) [PMID 26186194]; RHOBTB3 (IntAct/BioGRID) [PMID 26186194, 28514442, 33961781]; RNF130 (BioGRID) [PMID 26186194]; S100A4 (IntAct) [PMID 30083275]; SCNN1A (BioGRID) [PMID 33961781]; SEMA6B (BioGRID) [PMID 33961781]; SF3A1 (HPRD) [PMID 12234937]; SF3A2 (HPRD) [PMID 12234937]; SF3B1 (HPRD) [PMID 12234937]; SF3B3 (HPRD) [PMID 12234937]; SF3B4 (HPRD) [PMID 12234937]; SF3B5 (HPRD) [PMID 12234937]; SF3B6 (HPRD) [PMID 12234937]; SFXN2 (BioGRID) [PMID 33961781]; SFXN3 (IntAct/BioGRID) [PMID 26186194, 28514442, 33961781]; SLC22A18 (IntAct/BioGRID) [PMID 26186194, 28514442]; SLC25A15 (BioGRID) [PMID 33961781]; SLC25A16 (IntAct/BioGRID) [PMID 26186194, 28514442, 33961781]; SLC25A23 (IntAct/BioGRID) [PMID 26186194, 28514442, 33961781].
NRG1 interacts with SLC25A4 (BioGRID) [PMID 33961781]; SLC35B2 (IntAct/BioGRID) [PMID 26186194, 28514442, 33961781]; SLC35F6 (BioGRID) [PMID 33961781]; SLC38A10 (BioGRID) [PMID 26186194]; SMNDC1 (HPRD) [PMID 12234937]; SNRPA1 (HPRD) [PMID 12234937]; SNRPB (HPRD) [PMID 12234937]; SNRPB2 (HPRD) [PMID 12234937]; SNRPD1 (HPRD) [PMID 12234937]; SNRPD2 (HPRD) [PMID 12234937]; SNRPD3 (HPRD) [PMID 12234937]; SNRPE (HPRD) [PMID 12234937]; SNRPG (HPRD) [PMID 12234937]; SPINT1 (BioGRID) [PMID 33961781]; SPTLC2 (BioGRID) [PMID 26186194]; SREBF2 (IntAct/BioGRID) [PMID 26186194, 28514442, 33961781]; SRSF1 (HPRD) [PMID 12234937]; TM2D3 (IntAct/BioGRID) [PMID 26186194, 28514442]; TMEM131L (BioGRID) [PMID 33961781]; TMEM164 (IntAct/BioGRID) [PMID 26186194, 28514442]; TMEM181 (BioGRID) [PMID 26186194]; TMEM205 (BioGRID) [PMID 26186194]; TMEM39B (IntAct/BioGRID) [PMID 26186194, 28514442, 33961781]; TMEM54 (IntAct/BioGRID) [PMID 32296183]; TMEM63B (IntAct/BioGRID) [PMID 26186194, 28514442, 33961781].
NRG1 interacts with TMTC3 (BioGRID) [PMID 26186194]; TMTC4 (IntAct/BioGRID) [PMID 26186194, 28514442, 33961781]; TRAP1 (HPRD) [PMID 12234937]; TUBB3 (IntAct/BioGRID) [PMID 28514442]; U2SURP (HPRD) [PMID 12234937]; UGT8 (BioGRID) [PMID 33961781]; UQCRQ (BioGRID) [PMID 26186194]; ZDHHC17 (IntAct/BioGRID) [PMID 26186194, 28514442, 33961781].
NRG1 is in a complex with IKZF4 (CORUM) [PMID 15494726].